Steatohepatitis
Homo sapiens, Harmonizome dataset DisGeNET Gene-Disease Associations

Link: https://www.disgenet.org/browser/0/1/0/C2711227
Set type: disease
Association: gene-disease associations curated from genetic association studies
Measurement: genetic association by data aggregation from genome-wide association and other genetic association studies

Genes (1065):
AACS, AADAC, ABCA1, ABCB11, ABCB6, ABCD1, ABCG1, ABCG5, ABCG8, ABHD5, ACACA, ACAD9, ACADL, ACADM, ACADVL, ACBD3, ACE, ACE2, ACKR3, ACLY, ACOT11, ACOT13, ACOX1, ACSL5, ACSS2,
ACTB, ACVR2B, ADAM17, ADAMTS13, ADH1B, ADIPOQ, ADIPOR1, ADIPOR2, ADK, ADRA1A, ADRA2B, ADRB2, ADRB3, AFP, AGGF1, AGPAT1, AGPAT2, AGT, AGTR1, AHCY, AHR, AHSA1, AHSG, AICDA, AIMP2,
AIRE, AKR1A1, AKR1B1, AKR1B10, AKR1D1, AKT1, AKT2, ALB, ALDH1A1, ALDH1A2, ALDH1A3, ALDH2, ALDOB, ALMS1, ALOX12, ALOX5, ALOXE3, ALPP, AMFR, AMPD1, AMPD2, ANGPT1, ANGPT2, ANGPTL3, ANGPTL4,
ANGPTL8, ANPEP, ANXA6, AOX1, APCDD1, APLN, APOA1, APOA4, APOB, APOC1, APOC3, APOC4, APOD, APOE, APOM, APRT, AQP12A, AQP7, AQP9, ARID1A, ARID4B, ARNT, ARR3, ART3, ASPG,
ASRGL1, ASS1, ASXL2, ATF3, ATF4, ATF6, ATIC, ATN1, ATP5IF1, ATP6AP1, ATP7B, ATP8B1, ATRNL1, AVP, AWAT1, AZU1, BAMBI, BATF3, BAX, BBC3, BCAP31, BCL2, BCL2A1, BCL6, BCO2,
BCS1L, BDNF, BECN1, BGLAP, BHLHE40, BHMT, BID, BIRC3, BLVRA, BMAL1, BMP4, BMPER, BMS1, BNIP3, BRD1, BRD4, BRS3, BSCL2, C1QTNF5, C3, C3AR1, CA3, CAP1, CARD6, CASP1,
CASP2, CASP3, CASP8, CASR, CAT, CAV1, CAVIN1, CBS, CCAR2, CCDC80, CCHCR1, CCK, CCL2, CCL27, CCL4, CCL4L1, CCL4L2, CCL5, CCN4, CCND1, CCR2, CCR5, CCR7, CD14, CD1D,
CD24, CD2AP, CD34, CD36, CD40, CD40LG, CD44, CD59, CD5L, CD68, CD69, CDK4, CDKN2A, CDKN2B, CEACAM1, CEBPA, CEBPB, CELF1, CEP19, CERS1, CERS2, CERS6, CES1, CES2, CETP,
CFB, CFD, CFLAR, CFP, CFTR, CHIT1, CHKA, CHPT1, CHUK, CIDEC, CKAP4, CLNK, CLPB, CLTC, CLU, CMA1, CMAS, CMKLR1, CNBP, CNDP2, CNR1, CNR2, CNTF, COL3A1, COX15,
COX8A, CP, CPS1, CPT1A, CPT1B, CPT2, CREB3, CREB3L3, CREBZF, CREG1, CRIPTO3, CRK, CRP, CRTC1, CRTC2, CS, CSF2, CSF3, CTF1, CTNNB1, CTSA, CTSD, CWF19L1, CX3CL1, CXADR,
CXCL1, CXCL10, CXCL13, CXCL16, CXCL8, CXCR2, CXCR3, CXCR6, CYBB, CYCS, CYP17A1, CYP19A1, CYP1B1, CYP2A6, CYP2B6, CYP2E1, CYP3A4, CYP4F3, CYP7A1, CYP7B1, CYP8B1, DAPK3, DBP, DCN, DCTN4,
DDAH1, DDIT3, DDOST, DDX3X, DECR1, DEPP1, DEPTOR, DES, DGAT1, DGAT2, DGUOK, DHCR7, DHDDS, DHRS7, DIO3, DLAT, DLK1, DLL4, DNAH8, DNAJB9, DNASE2, DNLZ, DNM1L, DNMT1, DNMT3B,
DPP4, DPYD, DUSP12, DUSP26, DYRK3, E2F1, EBP, ECD, EDA, EDN1, EDNRA, EGFR, EGLN1, EGR1, EHMT1, EIF2AK3, EIF2AK4, EIF2B5, EIF2S1, EIF2S2, EIF2S3, ELANE, ELOVL5, ENPP1, ENTPD1,
EP300, EPAS1, EPHB6, EPO, ERCC1, ERCC2, ERFE, ERLIN1, ERN1, ESR1, ESRRA, ETFA, ETFB, ETFDH, ETNPPL, EZH2, F2, F2R, FABP1, FABP4, FABP5, FADS1, FADS2, FAF2, FAM168B,
FAM3B, FAM3C, FANK1, FAP, FARSB, FAS, FASN, FAT1, FBL, FBP1, FBXO3, FBXW7, FDFT1, FETUB, FFAR1, FFAR2, FFAR4, FGF1, FGF19, FGF21, FGF23, FGF5, FGFR4, FGL1, FLII,
FLT1, FN1, FNDC5, FOLR2, FOS, FOXA1, FOXA2, FOXO1, FOXO3, FPR1, FPR2, FSD1, FSD1L, FST, FSTL1, FSTL3, FTO, FUNDC2, FUT4, FZD7, G0S2, G6PC1, G6PD, GAB2, GABPA,
GABRD, GAPDH, GCG, GCGR, GCK, GCKR, GCLC, GCLM, GDE1, GDF1, GDF15, GDF2, GDNF, GFER, GGH, GGT1, GGTLC1, GGTLC3, GH1, GHR, GHSR, GIP, GIPR, GLP1R, GLP2R,
GLRX, GNA12, GNMT, GOLGA6A, GOLM1, GORASP1, GPAM, GPBAR1, GPD1, GPD1L, GPR119, GPR35, GPR42, GPS2, GPT, GPX1, GPX4, GRAP2, GRK2, GSDMD, GSK3B, GTF2H1, GZMB, H6PD, HACD1,
HADH, HADHA, HADHB, HAMP, HAS3, HAVCR2, HDAC1, HDAC3, HDAC5, HDAC9, HDLBP, HEBP1, HFE, HGF, HHEX, HIF1A, HM13, HMGB1, HMGCR, HMOX1, HNF1A, HNF1B, HNF4A, HNRNPA1, HNRNPA2B1,
HOXD13, HP, HPSE, HSD11B1, HSD17B13, HSD17B4, HSF1, HSPA12A, HSPA1A, HSPA1B, HSPA5, HSPA8, HTR1B, HTR2A, HTR2B, HYOU1, ICAM1, ICOSLG, IDH2, IFNA1, IFNA13, IFNA2, IFNAR1, IFNB1, IFNG,
IFNL3, IGF1, IGF2, IGF2BP2, IGFBP1, IGFBP2, IGFBP4, IGFBP7, IGLL1, IK, IKBKB, IKBKG, IL10, IL11, IL11RA, IL13RA2, IL15, IL17A, IL18, IL1A, IL1B, IL22, IL25, IL3, IL32,
IL33, IL4, IL6, IL6ST, IMMP2L, INS, INSIG1, INSR, INTU, IP6K1, IQGAP2, IRF2BP2, IRF3, IRF6, IRGM, IRS1, IRS2, ITGA1, ITGAM, ITGAX, ITGB2, ITPR2, JAK2, JAZF1, JUN,
KCNAB2, KCTD17, KDM4B, KDM5D, KDSR, KEAP1, KHDRBS1, KHK, KLB, KLF15, KLF4, KLF6, KMT2B, KMT2D, KRT18, KRT19, KRT23, KRT8, LALBA, LAMA1, LAMP1, LAMP3, LAPTM4B, LARS1, LBP,
LCN2, LCOR, LDLR, LDLRAP1, LECT2, LEF1, LEP, LEPR, LGALS3, LIF, LIPA, LIPE, LMNA, LMNB2, LNPEP, LOC102724197, LOC102724560, LPAR2, LPIN1, LPL, LRP1, LRPPRC, LRRC7, LSAMP, LTF,
LYPLAL1, LYRM4, MACROH2A1, MADCAM1, MAP1LC3B, MAP2K1, MAP2K7, MAP3K5, MAP3K7, MAP3K8, MAPK1, MAPK14, MAPK8, MARS1, MAS1, MAT1A, MBD2, MBOAT7, MBTPS1, MC4R, MCAT, MCHR1, MCL1, MCTS1, MEN1,
MFAP1, MFN2, MFRP, MGLL, MID1IP1, MLKL, MLXIPL, MLYCD, MMP1, MMP9, MOGAT1, MPO, MPRIP, MPST, MRPS7, MSRA, MST1R, MSTN, MT-CO1, MT-CO2, MT-ND3, MT-ND6, MT1B, MTG1, MTHFR,
MTOR, MTRR, MTTP, MUC1, MUC2, MYC, MYDGF, MYOM2, NADK2, NAMPT, NAT10, NCAN, NCF2, NCK2, NCOA3, NEIL1, NES, NFE2L2, NLRC5, NLRP2, NLRP3, NLRX1, NMRK1, NNMT, NOCT,
NOG, NOS1, NOS1AP, NOS2, NOS3, NOTCH1, NOX4, NPC1, NPC1L1, NPPC, NQO1, NR0B2, NR1D1, NR1H3, NR1H4, NR1I2, NR1I3, NR2C2, NR2E1, NR3C1, NR3C2, NR4A1, NR4A2, NR5A2, NREP,
NRG4, NRIP1, NSMCE2, NTS, NUCB2, NUDT11, NUP62, NUS1, OCLN, OGT, OPCML, OR10A4, OR10J5, OTC, P2RX5, P2RX7, P2RY2, PACC1, PAEP, PAPPA, PAQR3, PAQR7, PARP1, PCK1, PCK2,
PCSK9, PCTP, PDGFC, PDIA3, PDK4, PDLIM3, PECAM1, PEMT, PGLYRP2, PGM1, PGRMC1, PHKA2, PHKG2, PHLPP2, PIF1, PIK3CA, PIK3CB, PIK3CD, PIK3CG, PIK3R3, PIN1, PINK1, PKM, PKNOX1, PLA2G6,
PLAAT4, PLEKHO1, PLG, PLIN1, PLIN2, PLIN3, PLIN5, PLPPR4, PML, PMM2, PNPLA2, PNPLA3, PNPLA6, POC1A, POLD1, POLDIP2, POLG, POLR3A, POMC, PON1, POSTN, POTEF, PPARA, PPARD, PPARG,
PPARGC1A, PPID, PPIF, PPIG, PPM1K, PPP1R15A, PPP1R3B, PPP1R3G, PQBP1, PRDM16, PRDX2, PRDX4, PREP, PRKAA1, PRKAA2, PRKAB1, PRKAR1A, PRKCA, PRKCB, PRKD1, PRL, PRM3, PRMT3, PRMT5, PRMT7,
PRRT2, PRTN3, PSMA5, PSMD10, PSME3, PTBP1, PTEN, PTGS2, PTK2B, PTMA, PTN, PTPA, PTPN1, PTPN6, PTRH2, PYCARD, RAB40B, RABGEF1, RAC2, RAP1A, RAPGEF3, RAPGEF4, RARA, RARRES1, RARRES2,
RBL1, RBM38, RBP4, RCBTB1, REG3G, RELA, REN, RENBP, REPIN1, RERE, RETN, RETSAT, RIGI, RIPK1, RIPK3, RLN2, RMND1, RNF125, RNF19A, ROBO3, ROCK1, RORA, RPE65, RPS6KB1, RRM2B,
RTL1, RTRAF, S100A10, S100A16, S100A4, SAMM50, SAR1B, SARM1, SART1, SCD, SCO2, SDF2L1, SELE, SELENBP1, SELENOP, SERPINA1, SERPINA6, SERPINB2, SERPINB6, SERPINE1, SERPINF1, SESN3, SET, SETD2, SETMAR,
SFRP5, SGK1, SGMS2, SHBG, SHC1, SIAH1, SIK1, SIK2, SIN3A, SIRT1, SIRT2, SIRT3, SIRT6, SIRT7, SKI, SLBP, SLC10A1, SLC10A2, SLC13A5, SLC16A1, SLC16A11, SLC17A5, SLC1A2, SLC22A5, SLC22A8,
SLC25A13, SLC25A47, SLC26A3, SLC27A2, SLC27A4, SLC27A5, SLC2A2, SLC2A4, SLC39A14, SLC3A2, SLC40A1, SLC4A1, SLC5A2, SLC7A11, SLC7A5, SLPI, SLURP1, SMARCA4, SMN1, SMN2, SMOC2, SMPD1, SMUG1, SMURF1, SNAI1,
SNAP25, SNX10, SOAT2, SOCS1, SOCS3, SOD1, SOD2, SORBS1, SORT1, SP1, SPG7, SPHK2, SPINT1, SPP1, SPPL3, SPTBN1, SPX, SQSTM1, SRA1, SREBF1, SREBF2, SRI, SSTR4, ST14, ST6GAL1,
ST8SIA4, STAM, STAM2, STAR, STAT3, STAT4, STAT5B, STC2, STEAP4, STING1, STK11, STK25, STS, SUCNR1, SUGP1, SULF1, SUV39H2, SYNPO, SYT1, SYVN1, TAC1, TAFAZZIN, TARS2, TBK1, TBL1X,
TBL1XR1, TBL1Y, TCF7, TERF2IP, TF, TFAM, TFEB, TFF3, TFRC, TGFA, TGFB1, TGM2, THEM5, THRB, TIMP1, TIMP3, TIPARP, TLCD3B, TLR2, TLR3, TLR4, TLR6, TLR7, TLR8, TM6SF2,
TM7SF2, TMBIM1, TMEM127, TNF, TNFRSF11B, TNFRSF1A, TNFSF10, TNFSF13B, TNFSF14, TOLLIP, TOR1AIP1, TP53, TP63, TPH1, TPPP3, TRAF3, TRAPPC11, TRIB1, TRIM13, TRIM24, TRIM27, TRIM8, TRPC4AP, TRPC5, TRPV1,
TRPV4, TSN, TWIST2, TXN, TXNIP, TYMP, TYMS, UBE2Z, UBE3A, UCP1, UCP2, UGCG, UGT2B4, USE1, USP10, USP18, USP4, UVRAG, VAV3, VCP, VDAC1, VDR, VEGFA, VLDLR, VMA12,
VNN1, VSIG4, WNK1, WWTR1, XBP1, XPR1, XRCC4, XYLT2, ZBTB20, ZFP36, ZFP36L1, ZGLP1, ZGPAT, ZMPSTE24, ZNF300
